Organism: Homo sapiens
Source: ChEA3 tissue library, cervix
Content: genes co-expressed with the factor in samples of this tissue

Co-expressed genes (300):
RP11-503N18.5, DPPA4, KLLN, RP11-93O17.2, ATP8A2, RP5-994D16.11, PARD6B, SYT14, PPM1N, TRIM72, CNR2, EMX2, KLHL33, RAB12, C9orf78, SHOX, GBP1P1, SCUBE1, CCNDBP1, C16orf54, STAG2, PTGIR, GDPGP1, HP, CACNA1A,
ZNF285, ALG14, PCDH9, CNDP1, CELF4, ZNF578, EFR3B, SULT1A1, PCDHB1, ABC7-42418200C9.1, RHD, MTHFD2P1, CNKSR2, BROX, FAM76A, TTC39C, GPATCH2, DAW1, MIXL1, RNASEH2B, RBFOX3, ZNF268, DPP6, RIPPLY3, GPLD1,
ZNF688, RP1-34L19.1, PPARA, HMGN1P14, HIF3A, RP11-154D6.2, ZNF414, AC004386.4, RSRC1, AC074141.3, PSG2, SLC15A1, AC006509.7, NEK5, COMP, OR51E2, RP11-451G4.2, ZNF333, GABBR2, MMACHC, BTBD7P1, GPR35, BAG4, HNF1B, FCGR2A,
LRRC37A, BTBD9, SRGAP2B, ZNF397, LRRC19, FMR1, KIF19, PCNX2, LEP, MDGA2, KCNMB1, GCNT3, ZSWIM1, SLC29A4, SYCP3, AARS1P1, ABC12-47043100G14.2, ABC9-43961700F1.1, ABCB10P1, ABHD17AP8, AC002127.2, AC004386.3, AC004866.1, AC005042.1, AC005176.3,
AC005357.1, AC005626.3, AC006070.12, AC006133.3, AC006133.7, AC006328.1, AC006335.10, AC006335.6, AC006366.3, AC006390.4, AC006445.1, AC006499.9, AC006987.5, AC006989.2, AC007115.3, AC007274.2, AC007274.5, AC007322.1, AC007322.3, AC007322.5, AC007322.7, AC007742.3, AC007967.3, AC007967.4, AC008173.1,
AC008622.1, AC008641.1, AC008746.10, AC008984.5, AC009121.1, AC009161.1, AC009237.13, LINC03052, AC009237.4, AC009237.5, AC009237.6, AC009491.1, AC009491.2, AC009494.3, AC009892.2, AC009892.5, AC009892.9, AC009947.2, AC009965.1, AC010086.5, AC010141.1, AC010141.4, AC010141.6, AC010141.8, AC010153.3,
AC010518.2, AC010518.3, AC010655.1, AC010731.6, AC011233.2, AC011380.1, AC011998.2, AC012005.2, AC012075.1, AC012363.1, AC013269.5, AC013442.1, AC016694.2, AC016734.1, AC016907.2, AC016991.1, AC017019.1, AC018880.2, AC018892.8, AC018902.1, AC019185.3, AC022210.1, AC023128.2, AC023274.4, AC023274.6,
AC024361.1, AC026449.1, AC037482.2, AC053503.2, AC055866.1, AC062016.1, AC063956.1, AC063956.2, AC068135.1, AC068287.1, AC069499.1, AC073130.2, AC078899.4, AC079767.3, AC083939.1, AC084121.14, AC087499.8, AC087651.1, AC087651.2, AC091069.1, AC091304.1, AC092421.1, AC092601.1, AC092628.3, AC097463.2,
AC098784.1, AC103563.2, AC103563.6, AC104389.1, AC104389.2, AC104581.1, AC105009.1, AC106883.1, AC114755.2, AC126407.1, AC127391.3, AC133104.2, AC136896.2, AC151960.1, ACTR3BP1, ACTR3BP6, AE000659.41, AE000660.21, AF196972.10, AF228730.13, AF254982.2, AGGF1P5, AGGF1P6, AGKP1, AL049872.1,
AL135842.1, AL138751.1, AL158839.1, AL162426.1, AL356135.1, AL645922.1, ALDH7A1P3, ALDH7A1P4, AMELY, AP000244.11, AP000350.8, AP000435.3, AP000457.2, AP000567.27, AP001506.1, AP001888.1, APOBEC3AP1, ARAFP1, ARAFP3, ARL2BPP8, ARSDP1, ARSFP1, ATG4AP1, ATP5F1AP8, ATP5F1EP1,
ATP5MGP5, ATP6V0E1P4, AZU1P1, BNIP3P18, BNIP3P2, BNIP3P23, BNIP3P31, BNIP3P34, BPY2, BPY2B, BPY2C, BPY2DP, BRK1P2, LINC02914, C1QL1P1, CDRT15P5, C2orf69P3, C2orf69P4, CDRT15P2, CDX4, CDY1, CDY10P, CDY11P, CDY12P, CDY13P,
CDY14P, CDY15P, CDY17P, CDY18P, CDY19P, CDY1B, CDY20P, CDY22P, CDY23P, CDY2A, CDY2B, CDY3P, CDY4P, CDY5P, CDY6P, CDY8P, CDY9P, CEACAMP3, CFTRP1, CFTRP2, CFTRP3, CH17-184J24.2, CH17-184J24.3, CH17-184J24.4, CH17-212P11.6

Transcription factor: RHOXF2B (Rhox homeobox family member 2B)
